# PMC6941297 F1

Organism: Homo sapiens
Source: Enrichr library PFOCR Pathways 2023
Set type: genes read from a pathway figure of a published paper
Resource: https://pfocr.wikipathways.org/

Genes (16):
AR, BNC1, BRAF, CCDC8, CTSS, CXCL12, CXCR4, EGFR, GAD1, GALNT9, KEAP1, MTOR, NTRK2, PLK3, RAD54L2, TP53

Study: PMC6941297
